Organism: Homo sapiens
Source: Human Phenotype Ontology gene annotations

Genes with this phenotype in their diseases (3):
- MSX2 (msh homeobox 2): Enlarged parietal foramina (ORPHA:60015, very rare)
- ALX4 (ALX homeobox 4): Enlarged parietal foramina (ORPHA:60015, very rare)
- SLC25A24 (solute carrier family 25 member 24): Gorlin-Chaudhry-Moss syndrome (ORPHA:2095, very frequent)

Phenotype: Congenital craniofacial dysostosis
Identifier: HP:0008497
Parent terms: is a Craniofacial dysostosis
